BICR78
Homo sapiens, Harmonizome dataset DepMap CRISPR Gene Dependency

cell line derived from Oral Cavity Carcinoma Tumour (Cell Model Passports, SIDM00501)

Link: https://depmap.org/portal/cell_line/ACH-001332
Set type: cell line
Association: gene-cell line associations by sensitivity of cell line to gene knockdown
Measurement: relative cell proliferation

Genes (809):
BLVRA, CYP27C1, MS4A12, ARPC1B, TEX47, TMEM171, EPGN, A4GNT, PHOSPHO2, VAMP5, MAMDC2, PREX2, TMEM248, FAM221B, STYXL1, CD2, LGSN, PRR9, SFXN3, CCDC146, GCSAM, CHIA, IL38, SGCG, TMEM68,
ILDR1, ING4, MOCS2, DNAJC28, C14orf93, CLCA1, PCLO, ZNF366, GALNT17, RSBN1L, ARHGAP15, VPS37D, ADCY5, CAMK2G, RAD54B, TBC1D26, FBXL20, APOBEC4, MTFR1, RHOJ, G2E3, HAAO, ABCC12, CPA6, LEAP2,
ASIP, NIN, PLA2R1, ARL9, AKNAD1, ANKRD34B, TYW1, ENDOU, CD22, EVI2A, ACMSD, PTPRK, SERPING1, NME9, STARD9, TEX261, DEPDC1B, TECPR1, ZBTB32, SLC7A10, ADGRG3, MRO, ASL, TSPYL6, CCSER1,
SCNN1G, LACRT, CASD1, FBLN7, PPP3CC, SLC22A15, PLCB4, CD101, OVOL1, SPZ1, MYPN, CWH43, ZNF74, C16orf78, PLAAT5, TSPAN15, CYP3A5, MYO7B, C19orf12, BEND4, HEPACAM2, LYG2, SLC25A21, ACOXL, ART3,
ITPRIPL1, SIX3, PRLR, LRRC36, CLEC16A, RASSF6, TAS2R9, PICK1, JMJD7, PINLYP, USF3, SCGB2A1, CLDN12, TMEM270, KCNK16, TMPRSS3, SORBS1, R3HDM1, MAPDA, RNF112, RNASE4, SPMIP4, AKAP19, RBP2, CD63,
ETV4, SMIM21, SPINK2, ZNF814, GFRAL, MTUS2, GRIK1, LGALS12, ATG5, UCHL1, TTC31, MUC1, PRPS1L1, SLAMF6, MOS, CD48, BHMT, TECRL, INSL5, CD1B, DNAJB5, CYP2C9, KRTAP26-1, CCL21, MPPED2,
TMPRSS11B, SLC7A8, ANXA1, FABP1, FAM47E, TMPRSS11E, ZFYVE9, LOC105375355, SYPL2, GRAMD1A, ADD3, ZNF567, AQP6, SCAMP3, TBL2, SLCO5A1, TAF1L, CA8, EVPLL, STON1, LIPA, USP25, CELF3, MAL, CEACAM4,
COL8A1, IRF9, COL2A1, RNASE8, ANP32D, NIPAL1, GLDN, RAB3C, THNSL2, CCER2, SPOCK2, MYNN, TNFRSF13B, SLC45A3, LECT2, C2orf76, LLGL1, CXorf38, PRR14L, GALT, FAM241B, TUT4, KLF17, ADCY4, ACOD1,
EPHA3, ABCA4, IL36B, ACKR2, IFT20, CLDN18, ADAMTS20, KCNA2, PPP2R3A, MCHR2, CYP7A1, ZNF286A, UGGT1, ANGPTL1, RNASE10, CCDC28B, GLYATL1, TCP10L, AGL, DNAJC22, CHST8, SNX15, KCNB2, RYR1, UBE2D4,
VANGL1, PIP5K1B, SUGCT, ENAM, ATXN7L2, REG4, GRB10, DYNC1I1, MS4A10, DQX1, IGSF6, TJAP1, LNP1, INKA2, ANKRD23, TUBA8, GOLM2, CSRP3, GNA14, CARTPT, SLC12A9, MSS51, ACTC1, LPCAT2, CCL24,
SYT2, FBXW10, C8A, C12orf75, TDRD10, NLK, RHOXF1, AP4B1, SEC31B, TAFA1, GDPD3, TRABD2A, TNFAIP6, CLIC5, PCSK1, MS4A15, PLPP1, CITED1, TTBK1, APPL1, ZNF652, PTPRO, HLA-DOA, THADA, PEBP4,
WFDC9, PIGU, SLC39A2, HEXB, TRANK1, GPR83, ZSCAN29, RIDA, RUSC2, ZNF2, MROH2B, RTN1, TSPAN2, BAG1, NGF, MS4A2, VSIG4, CLEC1A, MEP1B, REC8, PEMT, CRACD, SLC22A5, ZNF257, NMI,
CD36, CNGA3, CLNK, NFATC4, FBXO43, ENOPH1, RFPL1, CLDN3, C10orf71, CBLN3, TNFRSF19, ABCC1, DORIP1, CSN2, P2RY4, GPR75, GCNA, FNBP1L, GAPT, ADGRG1, IL36RN, PTPN22, TM4SF4, RALGAPA1, RAI1,
CYP4A11, MMP16, PSRC1, RAB3IL1, ZSWIM2, CASQ1, LAMTOR5, GEM, TFCP2L1, CCDC61, SCAF11, ANKAR, HLA-DMA, FBXO42, SLC35A5, TAFA2, STX3, PREPL, VSTM2A, RAB3B, ZFHX2, ABCB1, WDR47, MAP1LC3A, RFPL2,
VNN1, OCIAD2, CHCHD5, EMP1, ZBTB12, EHD4, SYNPO2L, CIMAP3, ITGA2, CASTOR2, SPACDR, CEP15, STMN2, EXTL2, S100A8, GPR171, ITGA1, WDR88, SLC18A2, WDR19, NDST2, ENHO, IL18R1, SERTAD3, CALCR,
CHCHD7, BHLHA15, GABRG1, FAM114A1, ZNF337, VPS37C, HAPLN1, CD244, LOX, RAPGEF6, ARB2A, RCVRN, TMPRSS11F, SMARCAD1, MBD5, KPNA4, ATP2A1, PRG2, CFAP91, CRH, SYPL1, CCDC83, FRMD4B, IRGC, CST4,
DPP4, SLC7A9, RASD1, CCNB1IP1, TRPM1, AGTR2, ARMC10, SMIM7, TMEM150A, KRTAP13-4, TENT5C, THBS4, PILRA, PAIP1, ADAMTS14, MTA3, ATP6V1B1, S1PR2, HEATR9, SLC60A2, COL19A1, LRRC70, TRPM6, MYO5C, LY75,
TPRA1, TM9SF1, BCL2L12, MLN, MAP3K7CL, RNASE3, TGFBRAP1, ZNF157, SHROOM4, CCL26, PLAC9, SLC22A9, STX19, FYB1, MGST1, FAM216B, TMEM177, PHF2, SPATA32, GP2, SLC48A1, ZNF423, WTIP, ARHGAP33, SPATA2,
NEMP2, ASB8, SYNDIG1L, DBT, STAC2, PCSK5, DNAJC4, DCLRE1A, MLLT6, SRRM5, MBLAC1, FHL2, ZNF106, LGI3, HMBOX1, GPR50, CKLF, ACOT12, ALX3, ZNF648, UBE2L6, GSTM2, GLYATL2, RIPK3, SLC22A14,
DCAF8L1, NME8, ERICH6B, LRRC55, PUS7L, TP53BP1, FAM169A, MYO15A, SPATA31F1, JCHAIN, DZIP3, CLGN, ZNF730, CX3CR1, CCDC70, ARF3, HBB, GPR17, TMEM230, CMTM1, BPIFB4, OCM2, GPR19, CD72, PIP4P2,
CERS1, PHTF1, TXNDC9, TOM1L2, GJC3, PBDC1, MAP3K2, TAAR6, NRL, MPRIP, BIVM, LIMK1, GID8, JAK3, TET1, ENTREP1, CDC20B, LRRC20, ELN, ZNF621, SMS, CNTNAP3B, PPP1R14D, PLA1A, ACTL7A,
TNFAIP1, AADACL3, PIWIL3, VOPP1, MSRA, GABRA5, LYZ, PHLDB2, CLEC17A, FBP1, CCDC181, CDKL4, S100A5, PPP1R17, TMEM267, TGM1, PLCL2, ZNF658, ELMO3, MCOLN3, MAGEB5, CKAP4, EOGT, PLBD1, BOLA3,
EDDM3B, FCRL2, GUSB, TLR6, PGLYRP3, NPC1L1, NAPEPLD, SLC22A25, ZNF76, SLC30A7, BRD7, ZSCAN21, PIGC, LRRTM1, ZCCHC24, TLR1, DYNLT4, TM9SF2, TMEM150C, MAB21L3, RANBP3L, PROM1, SPECC1, NEB, MKKS,
ORAI2, EXOG, ADCK1, CTSG, RNF180, GRHL2, N4BP2, TBC1D30, MOV10, TMF1, KPNA1, APTX, KRT26, TDRD7, HTR1F, FLRT3, CCDC51, YWHAG, GJD2, ZSWIM3, LYPD1, GZMB, BID, GOT2, SLC25A38,
TEKT4, SPARCL1, KSR1, RS1, SLAMF8, PEPD, CES2, LRRC8C, FLRT1, NYAP1, TULP2, SLFN13, TSC22D4, TPST1, CLRN2, F2R, VGLL3, HOPX, FAM222A, EHD1, LRRC66, AP4M1, GPT2, EPS8L3, GJB6,
TMEM229B, RSPO2, DHRS12, BCAR3, CDR2, OPRK1, CCDC38, PLA2G4D, RSPO1, MT4, GAL3ST4, UNC119, SLC25A5, CRISP1, CPNE1, PKHD1, ANXA3, ZFYVE27, SQOR, VPREB3, SLC44A3, KCNIP3, SPRYD3, TANC1, SERPINA12,
TMEM130, TFAP2D, CLU, ZNF616, CIDEB, SERPINA6, NDN, MAP1B, AGGF1, DHRS9, RNF182, KLRF1, CEACAM7, SCNN1B, POLR2M, JCAD, CHRNA9, THSD4, FLG2, RAMP3, UBE2R2, DNAJC19, HNRNPH3, RAC2, DAB2IP,
PCNX1, VTI1B, CIB3, REDIC1, MACROD1, SCLT1, MAP3K19, OSBPL8, RALBP1, SLC22A12, SNX30, SERPINE3, GJA1, AQP10, POPDC3, VTCN1, DEFB128, SLC6A9, CA3, PAM, COX6A2, MB, ELL3, CD180, GRHPR,
PIN1, B3GLCT, GBP5, COL1A2, CAPN12, ISYNA1, EGFR, FICD, CFAP97D1, PNPLA1, SEMA4C, GPD1, NFIX, CALN1, NKIRAS2, ST3GAL5, FLNB, STARD6, AKIP1, SERINC4, MIEF2, SCGB1D2, TDRD6, PRKAG1, SLC1A6,
SPATA31G1, RBPMS, CTSV, DNAJC30, RNASE13, IMMT, BFSP2, CTSF, BCL2L11, U2AF1L4, CZIB, MRPS18C, KBTBD8, EYS, PGLYRP4, GBE1, SPATA31E1, TNFSF8, KCNJ10, ATP12A, UFC1, CFAP276, HEG1, NAT1, CACNB3,
GNE, PLEK2, TMEM61, TTLL7, USP16, ARHGAP11A, CHODL, DHH, FRMPD1, ZDHHC23, ENTR1, SBSN, MAT1A, GUCA2A, MYOM3, ARPP19, LY9, BEX5, SPOCK1, AP3M2, MED15, DOCK4, DYNC2LI1, PTGER1, ITGB1,
SFTPA2, ANKRD39, TRIP6, CTIF, FRMD5, FERMT3, SLC26A3, CLIP2, COL10A1, SALL2, GPR174, PROK2, ZNF529, BBS12, RAG2, NCKAP5, SLIT2, SP7, TRIM59, DEPDC4, UBL3, MMRN1, SPNS1, ETHE1, ADAM7,
PCGF2, SPIDR, ZNF789, ZNF804B, AXDND1, RMDN3, GPR15, NPY1R, CCDC63
